Transcription factor: FOXD2 (forkhead box D2)
Species: Homo sapiens
Database: ChEA3 tissue library, pancreas
Content: genes co-expressed with the factor in samples of this tissue

Co-expressed genes (300):
SIX1, GINS4, GPSM2, HMMR, NRROS, TFAP2A, HOXB8, KIF20B, NOC3L, MCM7, NDC1, NUF2, TTK, KIF14, SPACDR, ERCC6L, LAS1L, DUXAP8, TUFM, LMNB2, SLC5A3, CHEK2, DHFR, HASPIN, KIF11,
MCM6, EPHX4, DTL, CBY2, INTS13, CDCA7, C1QL4, ACOT7, SEMA3A, RUMY3, KIF2C, BUB1, APOBEC3C, MYC, DLX4, OSR1, UHRF1, DLX1, DLGAP5, TAF4B, EPOP, ICAM5, COL6A4P1, PRRX2, NCAPG,
NDC80, CENPI, THSD1, RP11-819M15.2, CYB5B, DEPDC1, FAM86JP, HJURP, PRPS2, HNRNPA1P10, PARPBP, SHCBP1, MCIDAS, HTR6, RUMY1, ATP5MF-PTCD1, RP11-575G13.2, RTTN, ORC5, NUP155, ASPM, BUB1B, RAB27B, IL27RA, NEK2,
STIL, LMNB1, KIF18A, SKA1, GABRD, ALG1L13P, CSE1L, KIF4A, GINS1, SGO2, MSH2, ECT2, TDGP1, MND1, KCNIP3, YBX1, TRIP13, CKAP2, NCAPD2, ANLN, RPL7P30, RP11-178C3.8, IRX5, NKX2-5, ZMYM1,
PLK4, RP11-77K12.1, HOXB9, AIFM1, UCK2, ZNF280A, CCNA2, NUSAP1, TAF5, SLC45A1, CCDC15, RP11-424C20.2, MCCC2, RFWD3, HSPB1P1, OTX1, SLC25A15, NR2F1, GART, NOB1, CDC25C, SRPK1, RP11-80H5.5, EXOSC2, PAICS,
PRR11, RAD54L, WDR75, SMC4, ORC1, NF2, FASTKD4, ALDH4A1, HAUS8, UTP14A, CTD-2516K3.3, ARHGAP11A, RP11-761N21.2, RUMY4, NCAPH, CDCA2, WDR88, WDHD1, CHEK1, SBK3, C5orf34, RFC3, RGS9BP, AP1S1, LRWD1,
NPAS1, MCM10, TOP2A, RAET1K, CCT3, SASS6, ADAM11, PCOLCE2, WDR12, SUPT16HP1, KNL1, KIFC1, RRP1B, VIM, HK2P1, CARM1, RP11-329A14.1, AC093724.2, NCAPD3, COLGALT1, DNAAF5, DBF4, BCL2L12, DOCK11, PHLDA1,
ERFE, HSD17B1P1, RP11-864G5.1, ULBP3, TYMS, C10orf62, LRPPRC, BTN2A2, MRPL37, P2RX5, PIMREG, PSRC1, TEX19, ATIC, RP11-312J18.5, LMNTD1, MELK, CIT, ZNF887P, KIF22, KIF18B, CCNE1, PFAS, SLC25A41, CDCA8,
SLC6A12, ADTRP, CCT4, TXNDC2, RP11-550F7.1, CDC25B, PYGB, ZNF217, GMPS, MRPL30, SPAG5, CCNHP1, MTHFD1, RP11-203P23.2, DHTKD1, TYSND1, ZP3, TP53, PRRT4, PPIAP9, ABC13-48559800H2.1, CKAP2L, TMPO, CKAP5, NOLC1,
CENPA, DHX33, CHAF1B, USP39, RUVBL2, FAM53A, DKC1, KIF23, CENPH, EME1, NCAPG2, SPRY4, CEP55, MYBBP1A, AURKA, TRERF1, E2F8, SNTB2, RAP2B, MRPL4, ARMC10P1, IL9RP3, HENMT1, TCFL5, SPDYE12,
GEMIN4, UBE2E3, SEH1L, RAD54B, RP11-496I2.5, YBX1P1, SNAPC2, SNRPEP4, RTL3, DNAJC2, MCTS2, ELK1, ADARB1, NPM1, SHC3, ANKRD34B, ANKRD13B, RP11-382N13.3, BLM, GBX2, NACC1, FAM81A, AHCY, PGAM5, THOC3,
RP11-78H18.2, DPF1, RP11-137J7.3, EFTUD2, FTCDNL1, RHOQP1, SSR4P1, GPAT3, AC104843.3, EMD, AUNIP, RAD51AP1, SUGCT, FAM86C2P, DDX50P2, SIGMAR1, ESCO2, RP11-390K5.1, MCM8, KIF20A, LIN9, KLHL4, PRC1, EXO1, PMS2P10
